Organism: Drosophila melanogaster
Source: Gene Ontology annotations
Aspect: biological process
Evidence codes: IDA direct assay; IMP mutant phenotype

Genes annotated directly (2):
- SCAR (SCAR): involved in, IMP PMID:20937809
- Whamy (WHAMM and JMY related): involved in, IDA PMID:26675239

Further genes annotated to more specific terms (3):
Naus nwk Cortactin

GO term: positive regulation of actin nucleation
Any process that activates or increases the frequency, rate or extent of actin nucleation, the initial step in the formation of an actin filament in which actin monomers combine to form a new filament.
Identifier: GO:0051127
Synonyms: up regulation of actin nucleation; up-regulation of actin nucleation; upregulation of actin nucleation
Parent terms: is a regulation of actin nucleation; is a positive regulation of cytoskeleton organization; is a positive regulation of supramolecular fiber organization
Regulates: positively regulates actin nucleation
Child terms with annotated genes: positive regulation of Arp2/3 complex-mediated actin nucleation (4)
